# 8-oxo-7,8-dihydrodeoxyguanosine triphosphate pyrophosphatase activity (GO:0035539)

Organism: Homo sapiens
Source: miEAA, GO Annotations indirect mature

microRNAs (4):
- hsa-let-7e-5p
- hsa-miR-145-5p
- hsa-miR-192-5p
- hsa-miR-215-5p
